Organism: Macaca mulatta
Source: Gene Ontology annotations
Aspect: biological process
Evidence codes: IEA electronic annotation

Genes annotated directly (1):
- RNF213 (ring finger protein 213): involved in, IEA

GO term: lipid ubiquitination
The process in which one or more ubiquitin groups are added to a lipid.
Identifier: GO:0120323
Parent terms: is a lipid modification by small protein conjugation
